# GO0070233 negative regulation of t cell apoptotic process

Organism: Mus musculus
Source: miEAA, miRWalk GO mature

microRNAs (1):
- mmu-miR-17-5p
